Organism: Rattus norvegicus
Source: Alliance of Genome Resources disease annotations
Evidence codes: IEA electronic annotation; IMP mutant phenotype

Associated genes (2):
- Grip1 (glutamate receptor interacting protein 1): implicated via orthology, IEA based on Grip1 (Mmu)
- Col7a1 (collagen type VII alpha 1 chain): implicated, IMP PMID:38722855; IMP (Col7a1<em1Jtol>) PMID:38722855 | implicated via orthology, IEA based on Col7a1 (Mmu)

Disease: recessive dystrophic epidermolysis bullosa
An epidermolysis bullosa dystrophica characterized by recurrent blistering at the level of the sublamina densa beneath the cutaneous basement membrane; it has material basis in homozygous or compound heterozygous mutation in the gene encoding type VII collagen (COL7A1) on chromosome 3p21.
Identifier: DOID:0060642
Synonyms: autosomal recessive dystrophic epidermolysis bullosa generalisata gravis; autosomal recessive dystrophic epidermolysis bullosa, Hallopeau-Siemens type; autosomal recessive epidermolysis bullosa dystrophica inversa; dystrophic epidermolysis bullosa, autosomal recessive; epidermolysis bullosa dystrophica, AR; epidermolysis bullosa dystrophica, autosomal recessive
Parent terms: is a autosomal recessive disease; is a epidermolysis bullosa dystrophica
